PMC4867603 F4
Homo sapiens, Enrichr library PFOCR Pathways 2023

Study: PMC4867603
Set type: genes read from a pathway figure of a published paper
Resource: https://pfocr.wikipathways.org/

Genes (9):
- ABHD5 (abhydrolase domain containing 5, lysophosphatidic acid acyltransferase)
- ACACA (acetyl-CoA carboxylase alpha)
- ACLY (ATP citrate lyase)
- ACSBG1 (acyl-CoA synthetase bubblegum family member 1)
- ACSS2 (acyl-CoA synthetase short chain family member 2)
- BCKDHA (branched chain keto acid dehydrogenase E1 subunit alpha)
- FASN (fatty acid synthase)
- MAG (myelin associated glycoprotein)
- PDHA1 (pyruvate dehydrogenase E1 subunit alpha 1)
